Organism: Mus musculus
Source: miEAA, GO Annotations indirect mature

microRNAs (1):
- mmu-miR-96-3p

microRNA set: alpha-beta T cell activation (GO:0046631)
